GO term: phenylalanine-tRNA ligase activity
Species: Candida tropicalis MYA-3404
Database: Gene Ontology annotations
Description: Catalysis of the reaction: ATP + L-phenylalanine + tRNA(Phe) = AMP + diphosphate + L-phenylalanyl-tRNA(Phe).
Identifier: GO:0004826
Synonyms: phenylalanyl-tRNA synthetase activity
Parent terms: is a aminoacyl-tRNA ligase activity
Aspect: molecular function
Evidence codes: IEA electronic annotation

Genes annotated directly (3):
- FRS1 (phenylalanine--tRNA ligase subunit beta): enables, IEA
- FRS2 (phenylalanine--tRNA ligase subunit alpha): enables, IEA
- MSF1 (phenylalanine--tRNA ligase): enables, IEA
